Disease: trigeminal nerve disease
Species: Danio rerio
Database: Alliance of Genome Resources disease annotations
Description: Diseases of the trigeminal nerve or its nuclei, which are located in the pons and medulla. The nerve is composed of three divisions: ophthalmic, maxillary, and mandibular, which provide sensory innervation to structures of the face, sinuses, and portions of the cranial vault. The mandibular nerve also innervates muscles of mastication. Clinical features include loss of facial and intra-oral sensation and weakness of jaw closure. Common conditions affecting the nerve include brain stem ischemia, INFRATENTORIAL NEOPLASMS, and TRIGEMINAL NEURALGIA.
Identifier: DOID:561
Synonyms: cranial nerve V diseases; Fifth Cranial Nerve Diseases; Idiopathic Trigeminal Neuropathy; Raeder Paratrigeminal Syndrome; trigeminal nerve diseases; Trigeminal Nerve Disorder
Parent terms: is a facial neuralgia; is a cranial nerve disease
Child terms with annotated genes: trigeminal neuralgia (5)
Evidence codes: IEA electronic annotation

Associated genes (1):
- tp53 (tumor protein p53): marker via orthology, IEA based on Tp53 (Rno)

Further genes annotated to more specific terms (5):
- ntrk2a (neurotrophic tyrosine kinase, receptor, type 2a)
- cdk5r1a (cyclin dependent kinase 5, regulatory subunit 1a (p35))
- gabrg1 (gamma-aminobutyric acid type A receptor subunit gamma1)
- bdnf (brain derived neurotrophic factor)
- cdk5 (cyclin dependent kinase 5)
